# developmental and epileptic encephalopathy 17

Organism: Xenopus laevis
Source: Alliance of Genome Resources disease annotations
Evidence codes: IEA electronic annotation

A developmental and epileptic encephalopathy characterized by onset in the first weeks or months of life of intractable seizures and very poor psychomotor development that has material basis in heterozygous mutation in the GNAO1 gene on chromosome 16q13.

Associated genes (2):
- gnao1.L (G protein subunit alpha o1 L homeolog): implicated via orthology, IEA based on GNAO1 (Hsa)
- gnao1.S (G protein subunit alpha o1 S homeolog): implicated via orthology, IEA based on GNAO1 (Hsa)

Identifier: DOID:0080450
Synonyms: DEE17; early infantile epileptic encephalopathy 17; EIEE17
Parent terms: is a early infantile epileptic encephalopathy; is a autosomal dominant disease; is a developmental and epileptic encephalopathy
